Organism: Caenorhabditis elegans
Source: WormEnrichr library Coexpression Predicted GO Biological Process 2018
Set type: genes predicted for the term from their co-expression with genes already linked to it

Genes (200):
eat-6, pcp-3, lin-14, vha-20, ptr-1, C18B2.5, eff-1, myrf-1, tmc-1, unc-43, sma-5, pgp-10, got-1.2, unc-49, Y32F6B.1, twk-8, egl-8, kin-2, frm-1, gon-2, ceh-18, smp-2, dhcr-24, mca-3, unc-36,
ace-2, vha-16, tni-4, dep-1, hda-4, feh-1, mec-5, unc-82, sma-9, aldo-1, exc-7, mlt-7, unc-52, soc-2, ctsa-3.1, dyc-1, let-2, alp-1, gbf-1, mca-2, vab-19, egl-44, myo-1, dys-1, pat-12,
unc-44, zoo-1, tdo-2, kcc-2, fut-8, ZC434.9, AC3.5, mlk-1, T16G12.1, unc-22, pry-1, zipt-13, tsp-14, C38H2.2, pde-6, snf-3, vha-12, unc-83, gtl-1, F54D1.6, tag-343, tnt-2, sdha-1, hlb-1, itr-1,
gsnl-1, ctsa-2, tax-6, lin-2, uig-1, frm-3, myo-3, rbc-1, acn-1, ncr-1, dpyd-1, ptr-23, unc-89, dig-1, egl-15, asb-2, acy-3, nhx-2, tub-2, K02F3.2, zfh-2, C14B9.2, eef-1A.2, unc-70, unc-54,
let-756, Y16B4A.2, act-5, haf-4, lat-2, act-1, lev-11, dre-1, ZC190.4, egl-10, dpy-18, nhx-8, cpna-1, mlc-1, vha-6, deb-1, tln-1, unc-68, haf-9, csq-1, syg-1, vha-5, par-1, shn-1, lrp-1,
daf-12, unc-13, F43B10.1, mbl-1, bar-1, catp-7, slo-1, apa-2, eps-8, set-27, atgp-1, emb-9, unc-96, nhl-1, unc-53, set-30, trak-1, B0303.11, pat-2, mans-2, catp-1, eat-17, blmp-1, T04B8.5, sca-1,
inx-16, tnt-4, nkb-3, mig-6, unc-112, vab-10, let-805, hif-1, C05C8.7, prdh-1, jph-1, exc-5, pept-1, grh-1, R07E3.1, nid-1, nkb-1, fozi-1, C14H10.3, egl-13, saeg-1, mrp-1, gon-1, unc-105, sem-4,
tpa-1, dlk-1, kin-36, gas-1, adt-2, plc-1, tat-2, kgb-1, unc-73, bli-3, kin-29, epi-1, fbl-1, mlc-2, camt-1, unc-15, mup-2, F35H10.10, rig-6, kcc-1, nep-2, nlg-1, egl-19, him-4, phy-2

Set: positive regulation of striated muscle cell differentiation (GO:0051155)
